# uridine catabolic process

Organism: Xenopus tropicalis
Source: Gene Ontology annotations
Aspect: biological process
Evidence codes: IBA biological aspect of ancestor; IEA electronic annotation

The chemical reactions and pathways resulting in the breakdown of uridine, uracil riboside, a ribonucleoside very widely distributed but occurring almost entirely as phosphoric esters in ribonucleotides and ribonucleic acids.

Genes annotated directly (2):
- upp1 (uridine phosphorylase 1): involved in, IBA
- upp2 (uridine phosphorylase 2): acts upstream of or within, IEA | involved in, IBA

Identifier: GO:0006218
Synonyms: uridine breakdown; uridine catabolism; uridine degradation
Parent terms: is a uridine metabolic process; is a pyrimidine ribonucleoside catabolic process
